# ATL2

Organism: Homo sapiens
Source: miEAA, NPInter mature

microRNAs (241):
hsa-miR-4280, hsa-miR-3152-3p, hsa-miR-103b, hsa-miR-877-3p, hsa-miR-3167, hsa-miR-3125, hsa-miR-218-1-3p, hsa-miR-659-3p, hsa-miR-224-3p, hsa-miR-548j-5p, hsa-miR-520e-3p, hsa-miR-4326, hsa-miR-128-3p, hsa-miR-4289, hsa-miR-511-5p, hsa-miR-650, hsa-miR-664a-3p, hsa-miR-616-3p, hsa-miR-583, hsa-miR-4324, hsa-miR-491-3p, hsa-miR-33b-3p, hsa-miR-548c-3p, hsa-miR-3148, hsa-miR-670-3p,
hsa-miR-2117, hsa-miR-543, hsa-miR-449c-3p, hsa-miR-186-3p, hsa-miR-2053, hsa-miR-217-5p, hsa-miR-1228-3p, hsa-miR-452-3p, hsa-miR-429, hsa-miR-548e-3p, hsa-miR-27b-3p, hsa-miR-548f-3p, hsa-miR-380-3p, hsa-miR-126-3p, hsa-miR-4255, hsa-miR-330-3p, hsa-miR-302d-3p, hsa-miR-888-3p, hsa-miR-4262, hsa-miR-587, hsa-miR-4251, hsa-miR-3121-3p, hsa-miR-181b-5p, hsa-miR-187-3p, hsa-miR-1272,
hsa-miR-623, hsa-miR-374a-3p, hsa-miR-302c-3p, hsa-miR-24-1-5p, hsa-miR-590-3p, hsa-miR-140-3p, hsa-miR-196a-3p, hsa-miR-323a-3p, hsa-miR-106a-3p, hsa-miR-1302, hsa-miR-20a-3p, hsa-miR-4284, hsa-miR-600, hsa-miR-135b-3p, hsa-miR-200b-3p, hsa-miR-449a, hsa-miR-4308, hsa-miR-208a-3p, hsa-miR-421, hsa-miR-506-3p, hsa-miR-146a-3p, hsa-miR-212-3p, hsa-miR-367-3p, hsa-miR-1276, hsa-miR-302b-3p,
hsa-miR-1208, hsa-miR-33a-3p, hsa-miR-200c-3p, hsa-miR-665, hsa-miR-4270, hsa-miR-500a-3p, hsa-miR-545-3p, hsa-miR-570-3p, hsa-miR-369-3p, hsa-miR-1245a, hsa-miR-4319, hsa-miR-873-5p, hsa-miR-181c-3p, hsa-miR-105-3p, hsa-miR-218-2-3p, hsa-miR-3065-3p, hsa-miR-3074-3p, hsa-miR-106b-3p, hsa-miR-3133, hsa-miR-654-3p, hsa-miR-548x-3p, hsa-miR-497-3p, hsa-miR-205-3p, hsa-miR-520b-3p, hsa-miR-376a-5p,
hsa-miR-34b-3p, hsa-miR-200a-3p, hsa-miR-3131, hsa-miR-3146, hsa-miR-219a-1-3p, hsa-miR-520g-3p, hsa-miR-9-3p, hsa-miR-548d-3p, hsa-miR-2115-3p, hsa-miR-181d-5p, hsa-miR-548v, hsa-miR-93-3p, hsa-miR-519d-3p, hsa-miR-1299, hsa-miR-548w, hsa-miR-144-3p, hsa-miR-500b-5p, hsa-miR-337-3p, hsa-miR-410-3p, hsa-miR-548h-5p, hsa-miR-513c-5p, hsa-miR-361-3p, hsa-miR-4276, hsa-miR-520a-3p, hsa-miR-142-3p,
hsa-miR-16-2-3p, hsa-miR-548a-5p, hsa-miR-940, hsa-miR-34c-3p, hsa-miR-379-3p, hsa-miR-7-2-3p, hsa-miR-1825, hsa-miR-875-3p, hsa-miR-10a-3p, hsa-miR-514b-3p, hsa-miR-125b-2-3p, hsa-miR-618, hsa-miR-20b-3p, hsa-miR-338-3p, hsa-miR-513a-3p, hsa-miR-132-3p, hsa-miR-501-3p, hsa-miR-183-3p, hsa-miR-3143, hsa-miR-4298, hsa-miR-182-3p, hsa-miR-96-3p, hsa-miR-125b-1-3p, hsa-miR-103a-2-5p, hsa-miR-892a,
hsa-miR-4318, hsa-miR-641, hsa-miR-155-3p, hsa-miR-31-3p, hsa-miR-7-1-3p, hsa-miR-202-3p, hsa-miR-520d-3p, hsa-miR-34a-3p, hsa-miR-3122, hsa-miR-526b-3p, hsa-miR-580-3p, hsa-miR-373-3p, hsa-miR-29b-1-5p, hsa-miR-499a-3p, hsa-miR-551b-3p, hsa-miR-1322, hsa-miR-1304-5p, hsa-miR-411-3p, hsa-miR-181a-3p, hsa-miR-27a-3p, hsa-miR-541-3p, hsa-miR-492, hsa-miR-494-3p, hsa-miR-4310, hsa-miR-517-5p,
hsa-miR-376c-3p, hsa-miR-569, hsa-miR-559, hsa-miR-203a-3p, hsa-miR-548a-3p, hsa-miR-606, hsa-miR-607, hsa-miR-1197, hsa-miR-663a, hsa-miR-384, hsa-miR-1238-3p, hsa-miR-524-3p, hsa-miR-582-3p, hsa-miR-149-3p, hsa-miR-548b-3p, hsa-miR-513b-5p, hsa-miR-603, hsa-miR-1827, hsa-miR-876-3p, hsa-miR-362-3p, hsa-miR-1278, hsa-miR-1323, hsa-miR-377-3p, hsa-miR-125a-3p, hsa-miR-1224-3p,
hsa-miR-515-3p, hsa-miR-577, hsa-miR-449b-3p, hsa-miR-124-3p, hsa-miR-374b-3p, hsa-miR-2054, hsa-miR-141-3p, hsa-miR-208b-3p, hsa-miR-17-3p, hsa-miR-548o-3p, hsa-miR-942-5p, hsa-miR-3163, hsa-miR-22-3p, hsa-miR-4311, hsa-miR-611, hsa-miR-335-3p, hsa-miR-769-3p, hsa-miR-4305, hsa-miR-28-3p, hsa-miR-548i, hsa-miR-520h, hsa-miR-586, hsa-miR-4282, hsa-miR-3153, hsa-miR-520c-3p,
hsa-miR-2116-3p, hsa-miR-195-3p, hsa-miR-363-3p, hsa-miR-30c-1-3p, hsa-miR-944, hsa-miR-194-5p, hsa-miR-548p, hsa-miR-1283, hsa-miR-1908-5p, hsa-miR-519e-3p, hsa-miR-1911-3p, hsa-miR-4275, hsa-miR-3188, hsa-miR-24-2-5p, hsa-miR-219a-2-3p, hsa-miR-101-3p
